Human rhinovirus A80 1B
Homo sapiens, Enrichr library Virus-Host PPI P-HIPSTer 2020

Set type: human proteins that interact, or are predicted to interact, with a virus or viral protein
Resource: http://phipster.org/

Genes (25):
- SRC (SRC proto-oncogene, non-receptor tyrosine kinase)
- CSNK2A1 (casein kinase 2 alpha 1)
- SFN (stratifin)
- BRCA1 (BRCA1 DNA repair associated)
- STAT3 (signal transducer and activator of transcription 3)
- YWHAQ (tyrosine 3-monooxygenase/tryptophan 5-monooxygenase activation protein theta)
- YWHAG (tyrosine 3-monooxygenase/tryptophan 5-monooxygenase activation protein gamma)
- ICAM5 (intercellular adhesion molecule 5)
- CSMD3 (CUB and Sushi multiple domains 3)
- VCAM1 (vascular cell adhesion molecule 1)
- NPM1 (nucleophosmin 1)
- C4BPA (complement component 4 binding protein alpha)
- SVEP1 (sushi, von Willebrand factor type A, EGF and pentraxin domain containing 1)
- YWHAZ (tyrosine 3-monooxygenase/tryptophan 5-monooxygenase activation protein zeta)
- APP (amyloid beta precursor protein)
- ICAM1 (intercellular adhesion molecule 1)
- YWHAE (tyrosine 3-monooxygenase/tryptophan 5-monooxygenase activation protein epsilon)
- FN1 (fibronectin 1)
- CD46 (CD46 molecule)
- GRB2 (growth factor receptor bound protein 2)
- STAT1 (signal transducer and activator of transcription 1)
- YWHAH (tyrosine 3-monooxygenase/tryptophan 5-monooxygenase activation protein eta)
- YWHAB (tyrosine 3-monooxygenase/tryptophan 5-monooxygenase activation protein beta)
- SELP (selectin P)
- CD55 (CD55 molecule (Cromer blood group))
